endonuclease activity, active with either ribo- or deoxyribonucleic acids and producing 5'-phosphomonoesters
Homo sapiens, Harmonizome dataset GO Molecular Function Annotations

Catalysis of the hydrolysis of ester linkages within nucleic acids by creating internal breaks to yield 5'-phosphomonoesters. (Gene Ontology, GO_0016893)

Link: http://amigo.geneontology.org/amigo/term/GO:0016893
Set type: molecular function
Association: gene-molecular function associations from curated gene annotations
Measurement: association by literature curation

Genes (33):
AGO2, APEX1, DBR1, DGCR8, DICER1, DNA2, DNASE1, DNASE1L1, DNASE1L2, DNASE1L3, DROSHA, ELAC1, ENDOV, EXO1, FAN1, FEN1, MRPL44, POP1, POP4, POP5, POP7, RNASEH1, RNASEH2A, RNASEH2B, RPP21,
RPP25, RPP30, RPP38, RPP40, SLX4, TATDN1, TATDN2, TATDN3
